Compounds and their targets, Probes & Drugs
Organism: Homo sapiens

PD172887: BTK (biochemical pActivity 5.92; cellular pActivity 7.09)
PD170047: BTK (biochemical pActivity 6.47); ITK (covalent; biochemical pActivity 7.05)
GS-4059: BTK (biochemical pActivity 6.74)
PD170052: BTK (biochemical pActivity 7.04); ITK (covalent; biochemical pActivity 8.07)
SNS062 analog: BTK (biochemical pActivity 7.1)
PROTAC BTK Degrader-6: BTK (biochemical pActivity 7.16; cellular pActivity 8.32); CRBN (biochemical pActivity 6.54)
PD172898: BTK (biochemical pActivity 7.25; cellular pActivity 7.38)
PD172896: BTK (biochemical pActivity 7.33; cellular pActivity 7.92)
ZELEBRUDOMIDE: BTK (biochemical pActivity 7.55)
PD216441: BTK (biochemical pActivity 7.61; cellular pActivity 7.61)
PD172890: BTK (biochemical pActivity 7.64; cellular pActivity 7.64)
PD172894: BTK (biochemical pActivity 7.65; cellular pActivity 7.52)
ACP-196: BTK (biochemical pActivity 7.73; cellular pActivity 6.68)
GDC-0834 (S-enantiomer): BTK (biochemical pActivity 7.7; cellular pActivity 6.8)
PD172892: BTK (biochemical pActivity 7.81; cellular pActivity 7.81)
PD139468: BTK (biochemical pActivity 7.82); ITK (covalent; biochemical pActivity 5.66; cellular pActivity 5.66)
XMU-MP-3: BTK (biochemical pActivity 7.87)
PROTAC BTK Degrader-1: BTK (biochemical pActivity 8.05; cellular pActivity 8.23)
PCI 29732: BTK (biochemical pActivity 8.09); LYN (biochemical pActivity 8.6); LCK (biochemical pActivity 8.34)
PD128706: BTK (biochemical pActivity 8.1)
PD134273: BTK (biochemical pActivity 8.14; cellular pActivity 9.4)
Pyrrolo[2,3-d]pyrimidine derivative 20: BTK (biochemical pActivity 8.2)
GDC-0834: BTK (biochemical pActivity 8.23)
(R)-LOXO-305: BTK (biochemical pActivity 8.24; cellular pActivity 7.67)
PD216439: BTK (biochemical pActivity 8.2; cellular pActivity 8.2)
Pyrrolo[2,3-d]pyrimidine derivative 30: BTK (biochemical pActivity 8.3; cellular pActivity 7.57)
Pyrrolo[2,3-d]pyrimidine derivative 21: BTK (biochemical pActivity 8.4)
PD168170: BTK (biochemical pActivity 8.4); EGFR (covalent; biochemical pActivity 5.34)
Pyrrolo[2,3-d]pyrimidine derivative 19: BTK (biochemical pActivity 8.7)
PD137090: BTK (biochemical pActivity 8.8); EGFR (covalent; cellular pActivity 7.89)
PD078749: BTK (biochemical pActivity 8.82)
(R)-BGB-3111: BTK (biochemical pActivity 9.09; cellular pActivity 7.96)
PD134272: BTK (biochemical pActivity 9.13)
(Rac)-Ibrutinib alkyne: BTK (biochemical pActivity 9.14)
Btk inhibitor 2: BTK (biochemical pActivity 9.14; cellular pActivity 9.37)
PD168172: BTK (biochemical pActivity 9.22); EGFR (covalent)
BMS-986142: BTK (biochemical pActivity 9.27); JAK2 (biochemical pActivity 4.49)
PRN-1008: BTK (biochemical pActivity 9.4)
PS-RC-4: BTK (cellular pActivity 5.18)
BCPip: BTK (cellular pActivity 5.33)
